Transcription factor: Meox1 (mesenchyme homeobox 1)
Species: Mus musculus
Database: DoRothEA, low-confidence levels D and E
Confidence scale: A (highest, curated) to E (lowest, predicted from motifs or co-expression)

Confidence E, positive mode of regulation (648):
1500009L16Rik, 4933402J07Rik, 9130008F23Rik, A830018L16Rik, Aamp, Abcd2, Abi1, Abi3bp, Ablim3, Abtb3, Ackr1, Acsm4, Adamts16, Adamts18, Adamtsl5, Adcy4, Adcy5, Adgrf5, Adgrg2, Adgrl4, Adpgk, Adprh, Adra2a, Adrb2, Afap1l1,
Ahctf1, Ahcy, Ahr, Aif1l, Akr1d1, Alas2, Aldh1a1, Aldh1a7, Anks4b, Ankub1, Apbb1ip, Aplnr, Aptx, Aqp1, Araf, Arap3, Arhgap11a, Arhgap31, Arhgap42, Arhgef15, Asb10, Asb14, Asb2, Aspa, Aspm,
Aspn, Atf3, Atp10a, Atp6ap1l, Atxn1, Avpr2, Axin2, Bach2, Bank1, Bbs1, BC061212, BC080695, Bcl6b, Bcr, Bloc1s6, Bmp6, Btbd18, Bzw1, C130073F10Rik, C1qtnf9, C87414, C87499, C87977, Cabs1, Cadm3,
Calhm2, Calhm5, Capn6, Casq1, Cav1, Cavin1, Ccdc120, Ccdc14, Ccdc185, Ccdc3, Ccdc81, Ccm2l, Ccnb3, Cd248, Cd300lg, Cd34, Cd4, Cd79b, Cdh10, Cdh26, Cdh5, Cecr2, Celf2, Cenph, Cep120,
Cep135, Cep85l, Cer1, Cers5, Cftr, Chd2, Chrnb4, Cilp, Ckmt1, Cldn16, Clec14a, Clec4d, Clstn3, Cmpk2, Cntrob, Col15a1, Col25a1, Col6a2, Col6a5, Cox4i2, Cpa3, Cpeb4, Cpne2, Cpxm2, Crhbp,
Csf2rb, Csf2rb2, Csn1s1, Csnk1a1, Cx3cl1, Cxcl14, Cybc1, Cyfip2, Cyyr1, Dach1, Dact3, Dclk1, Dclk3, Ddx42, Ddx60, Defb14, Dhrs7, Dhrs9, Dipk2b, Dixdc1, Dmrta2, Dnajc16, Doc2b, Dock2, Dock7,
Dusp11, Dync1i1, Dysf, Eaf2, Ebf2, Ebf3, Ecm2, Ecscr, Edar, Egfl7, Egflam, Ehd2, Ehd4, Eid3, Eif2ak4, Eif3h, Elfn1, Elk3, Elmo1, Elp2, Emcn, Eng, Enpp1, Epm2a, Eqtn,
Erg, Esam, Evl, Exoc3l2, Exoc3l4, Exoc5, Fabp4, Fam107b, Fam110a, Fam110d, Fam124a, Fbln2, Fbxo2, Fbxo30, Fgd3, Fgd5, Fgfrl1, Fli1, Flrt2, Foxc2, Foxs1, Frmd7, Fscn1, Fyn, Galnt16,
Gas7, Gask1a, Gata2, Gatad2b, Gc, Gdf6, Gipc3, Gja4, Gli1, Glis3, Glra2, Glrb, Gmeb1, Gnas, Gng11, Gpbp1l1, Gpm6a, Gpr137, Gpr176, Gpr68, Gprc6a, H2-Ea, H2-Eb2, H2-Ob, H2bc14,
H4f16, Hace1, Hapln3, Heg1, Hexim2, Heyl, Hic1, Hmcn2, Hmx1, Hrnr, Hspa12b, Hspg2, Igf2, Igfbp3, Igfbp7, Il33, Impg2, Ipcef1, Ipo7, Islr, Islr2, Itga11, Itm2a, Jag2, Jam2,
Jazf1, Kcnmb1, Kcns1, Kdm1b, Kdr, Kif17, Kif19a, Kif20b, Kif26a, Kif2b, Kif3a, Kifc3, Kl, Klhl20, Klhl30, Klhl31, Klhl4, Klrb1, Klrb1a, Klrb1b, Klrb1c, Klrb1f, Kng1, Kng2, Krt222,
Krt25, Krtap3-2, Krtap3-3, Lama4, Ldb2, Ldlrap1, Lfng, Lgr4, Lhfpl2, Lhx6, Lmo1, Lmo2, Lmo3, Lnx1, Loxhd1, Loxl1, Loxl2, Lpar5, Lrrc32, Lrrc8c, Lsp1, Lzts2, Macrod2, Mael, Mall,
Map1lc3a, Map4k2, Map4k4, Map4k5, Marchf9, Mbnl2, Mcf2, Med19, Mei1, Meox2, Mettl2, Mfap5, Mgam, Mgll, Mgst1, Mia2, Mlxip, Mmp10, Mmp3, Mmrn2, Mn1, Mon2, Morn5, Mrgprf, Mrpl18,
Mrpl38, Mrps33, Ms4a14, Ms4a3, Msgn1, Msx1, Mterf3, Mthfd2l, Mtif3, Mtmr2, Myct1, Myf5, Mylk4, Myocd, Nadk, Nalf1, Nat1, Nat2, Nat3, Nccrp1, Nck1, Ndn, Ndufaf7, Nedd4l, Nes,
Neurog1, Nf1, Ngfr, Nkx2-1, Nkx6-3, Nlgn2, Nos3, Notch3, Npas4, Npepps, Nqo1, Nr5a2, Nrbp1, Nrk, Nrn1, Nrp1, Nsd1, Nt5c1b, Nt5c3, Ntm, Ntrk2, Ogdh, Olfm1, Olfm3, Oog1,
Oog2, Oog3, Oog4, Oprm1, Or13a1, Or13c9, Or1j4, Or2a20, Or2a51, Or2a57, Or2j3, Or2w1, Or2w1b, Or51e1, Or52i2, Or5af1, Or5af2, Or5bw2, Or5h17, Or5h18, Or5h19, Or5h22, Or5h23, Or5h25, Or5h26,
Or8i2, Or9e1, Osbpl7, Otop3, Pabpc1l, Palmd, Pam, Paqr3, Patj, Paxbp1, Pbx2, Pcdh1, Pcdh11x, Pcdh18, Pcif1, Pcp2, Pde5a, Pdgfb, Pdhb, Pecam1, Pfkfb1, Phldb2, Phtf1, Pi16, Picalm,
Pik3c2a, Pik3r6, Pkib, Plagl1, Plce1, Plcg2, Plekha2, Plppr4, Plvap, Plxnd1, Pmch, Poln, Pou2f1, Pou5f1, Ppef1, Ppp1r1b, Pramel1, Pramel11, Pramel12, Pramel13, Pramel14, Pramel15, Pramel16, Pramel17, Pramel39-ps,
Pramel4, Pramel48, Pramel5, Pramel52-ps, Pramel55, Pramel6, Pramel7, Prkar1a, Prkch, Prl, Prodh, Prtg, Psmd10, Ptcd3, Ptk2, Ptpn12, Ptprf, Ptprr, Pyroxd1, Rab3c, Rabgap1l, Rad52, Raet1d, Raet1e, Ramp2,
Ramp3, Rasip1, Rbm20, Rcan1, Rdh13, Recql5, Rfxank, Rgma, Rigi, Rin2, Rln1, Rnf149, Rnf32, Rnf43, Robo4, Rp1l1, Rps25, Rsf1, Ryr3, S100a4, Sap30bp, Sash1, Scara5, Scarf1, Scn11a,
Scn1a, Scn4b, Sdad1, Sec13, Sell, Selp, Sema3d, Sema3g, Sema6d, Septin6, Serpinb9, Serpinb9b, Serpinb9c, Serpinb9d, Serpinb9e, Serpinb9f, Serpinb9g, Serpinb9h, Serpini2, Sgk1, Sgk2, Sgpp1, Sh2d3c, Sh3yl1, Shank3,
She, Siah3, Sis, Slc12a6, Slc1a6, Slc24a1, Slc35a1, Slc39a6, Slc8a1, Slc9a4, Slf1, Slfn1, Slfn2, Slfn3, Slfn4, Smad6, Smap2, Smarcad1, Smim7, Sox17, Sox18, Sox4, Sox7, Sox8, Spag11b,
Spink2, Spmip8, Spns2, Srm, St6galnac1, Stag3, Stard13, Stard3, Stk25, Stk26, Stk32b, Stk38l, Sult2b1, Sumo2, Sun5, Svil, Syne2, Tacr1, Tagln3, Tamalin, Tas2r103, Tas2r109, Tas2r110, Tas2r113, Tas2r115,
Tas2r116, Tas2r117, Tas2r123, Tas2r125, Tas2r129, Tas2r140, Tcp1, Tek, Tenm4, Tfeb, Thap7, Thbs4, Thra, Thsd1, Thsd7b, Thtpa, Tinagl1, Tiprl, Tm4sf1, Tmed5, Tmed7, Tmem119, Tmem126a, Tmem161a, Tmem19,
Tmem204, Tmem255a, Tmem263, Tmem273, Tmem39a, Tnfrsf8, Tnfsf10, Tnfsf18, Tpcn1, Tpcn2, Tra2a, Tram1l1, Trappc6b, Tril, Trim58, Trpv2, Tspan18, Tspan2, Txk, Txlna, U2surp, Ubac2, Ube2d3, Uncx, Unkl,
Usp40, Vezt, Vim, Vps13b, Vrk2, Vtcn1, Vwf, Washc1, Yju2, Zbtb40, Zbtb49, Zbtb7c, Zc3h13, Zcchc12, Zcchc18, Zfp1, Zfp423, Zfp521, Zfp524, Zfp638, Zic4, Zranb1, Zscan25
